Amine ligand-binding receptors
Rattus norvegicus, Reactome, Enrichment Map gene sets

Identifier: R-RNO-375280.1
Note: members projected from human orthologs

Genes (42):
Hrh4, Htr5a, Htr7, Drd5, Adra1d, Chrm2, Chrm4, Hrh1, Hrh2, Drd4, Taar5, Adra2a, Taar2, Htr2a, Htr4, Adra1a, Chrm3, Htr1b, Taar9, Adrb1, Taar8a, Adra2b, Chrm5, Taar6, Adrb2,
Htr1f, Htr2b, Drd2, Htr1d, Adra2c, Taar1, Gpr143, Htr6, Taar8c, Adra1b, Taar3, Htr1a, Adrb3, Hrh3, Htr2c, Drd3, Chrm1
